Dipodomys merriami margaritae: curated Gene Ontology annotations
Source: UniProt-GOA
Evidence codes: ISS sequence or structural similarity

mitochondrial inner membrane (cellular component, GO:0005743)
- MT-CYB (Cytochrome b): located in, ISS
